Gene list: Adrenomyeloneuropathy
Species: Homo sapiens
Database: Enrichr library Rare Diseases AutoRIF Gene Lists
Set type: genes associated with a disease
Resource: https://amp.pharm.mssm.edu/geneshot/

Genes (116):
- ABCA1 (ATP binding cassette subfamily A member 1)
- ABCD1 (ATP binding cassette subfamily D member 1)
- ABCD2 (ATP binding cassette subfamily D member 2)
- ABCD3 (ATP binding cassette subfamily D member 3)
- ABCD4 (ATP binding cassette subfamily D member 4)
- ABR (ABR activator of RhoGEF and GTPase)
- ACOX1 (acyl-CoA oxidase 1)
- ADA (adenosine deaminase)
- ADM (adrenomedullin)
- AIF1 (allograft inflammatory factor 1)
- ALK (ALK receptor tyrosine kinase)
- AMN (amnion associated transmembrane protein)
- APP (amyloid beta precursor protein)
- ATR (ATR checkpoint kinase)
- BAD (BCL2 associated agonist of cell death)
- BCAP31 (B cell receptor associated protein 31)
- C2 (complement C2)
- C6 (complement C6)
- C7 (complement C7)
- C9 (complement C9)
- CASP3 (caspase 3)
- CBS (cystathionine beta-synthase)
- CCL22 (C-C motif chemokine ligand 22)
- CD19 (CD19 molecule)
- CD1D (CD1d molecule)
- CD34 (CD34 molecule)
- CD4 (CD4 molecule)
- CD68 (CD68 molecule)
- CEL (carboxyl ester lipase)
- CNP (2',3'-cyclic nucleotide 3' phosphodiesterase)
- COIL (coilin)
- CSF3R (colony stimulating factor 3 receptor)
- CYP11A1 (cytochrome P450 family 11 subfamily A member 1)
- CYP4F2 (cytochrome P450 family 4 subfamily F member 2)
- DBP (D-box binding PAR bZIP transcription factor)
- DHFR (dihydrofolate reductase)
- EHHADH (enoyl-CoA hydratase and 3-hydroxyacyl CoA dehydrogenase)
- EIF2B1 (eukaryotic translation initiation factor 2B subunit alpha)
- EIF2B2 (eukaryotic translation initiation factor 2B subunit beta)
- ELOVL1 (ELOVL fatty acid elongase 1)
- ERCC8 (ERCC excision repair 8, CSA ubiquitin ligase complex subunit)
- ERG (ETS transcription factor ERG)
- FAS (Fas cell surface death receptor)
- FAT1 (FAT atypical cadherin 1)
- G6PD (glucose-6-phosphate dehydrogenase)
- GAL (galanin and GMAP prepropeptide)
- GALT (galactose-1-phosphate uridylyltransferase)
- GFAP (glial fibrillary acidic protein)
- HLA-A (major histocompatibility complex, class I, A)
- HLA-B (major histocompatibility complex, class I, B)
- HLA-DRB1 (major histocompatibility complex, class II, DR beta 1)
- HMOX1 (heme oxygenase 1)
- HSD17B4 (hydroxysteroid 17-beta dehydrogenase 4)
- ICAM1 (intercellular adhesion molecule 1)
- IL10 (interleukin 10)
- IL2 (interleukin 2)
- IL5 (interleukin 5)
- KLF4 (KLF transcription factor 4)
- KY (kyphoscoliosis peptidase)
- L1CAM (L1 cell adhesion molecule)
- LBP (lipopolysaccharide binding protein)
- LOX (lysyl oxidase)
- MAG (myelin associated glycoprotein)
- MAK (male germ cell associated kinase)
- MAL (mal, T cell differentiation protein (MAL blood group))
- MARCO (macrophage receptor with collagenous structure)
- MBP (myelin basic protein)
- MC2R (melanocortin 2 receptor)
- MMP9 (matrix metallopeptidase 9)
- MOG (myelin oligodendrocyte glycoprotein)
- MRAP (melanocortin 2 receptor accessory protein)
- MTOR (mechanistic target of rapamycin kinase)
- MTR (5-methyltetrahydrofolate-homocysteine methyltransferase)
- MYC (MYC proto-oncogene, bHLH transcription factor)
- NAPA (NSF attachment protein alpha)
- NOS2 (nitric oxide synthase 2)
- NR0B1 (nuclear receptor subfamily 0 group B member 1)
- NR1H3 (nuclear receptor subfamily 1 group H member 3)
- NR5A1 (nuclear receptor subfamily 5 group A member 1)
- PEX1 (peroxisomal biogenesis factor 1)
- PEX10 (peroxisomal biogenesis factor 10)
- PEX12 (peroxisomal biogenesis factor 12)
- PEX13 (peroxisomal biogenesis factor 13)
- PEX14 (peroxisomal biogenesis factor 14)
- PEX19 (peroxisomal biogenesis factor 19)
- PEX2 (peroxisomal biogenesis factor 2)
- PEX26 (peroxisomal biogenesis factor 26)
- PEX3 (peroxisomal biogenesis factor 3)
- PEX5 (peroxisomal biogenesis factor 5)
- PEX6 (peroxisomal biogenesis factor 6)
- PEX7 (peroxisomal biogenesis factor 7)
- PGC (progastricsin)
- PGD (phosphogluconate dehydrogenase)
- PHEX (phosphate regulating endopeptidase X-linked)
- PLP1 (proteolipid protein 1)
- PLXNB3 (plexin B3)
- POLE (DNA polymerase epsilon, catalytic subunit)
- POMC (proopiomelanocortin)
- PRKN (parkin RBR E3 ubiquitin protein ligase)
- PTS (6-pyruvoyltetrahydropterin synthase)
- REN (renin)
- RHO (rhodopsin)
- SCD (stearoyl-CoA desaturase)
- SCP2 (sterol carrier protein 2)
- SCT (secretin)
- SHBG (sex hormone binding globulin)
- SIRT1 (sirtuin 1)
- SOX2 (SRY-box transcription factor 2)
- SP1 (Sp1 transcription factor)
- SRC (SRC proto-oncogene, non-receptor tyrosine kinase)
- SREBF1 (sterol regulatory element binding transcription factor 1)
- ST14 (ST14 transmembrane serine protease matriptase)
- STAR (steroidogenic acute regulatory protein)
- STH (saitohin)
- TNF (tumor necrosis factor)
- TRO (trophinin)
